Organism: Mus musculus
Source: Alliance of Genome Resources curated wild-type expression
Aspect: anatomical structure

Genes expressed here (67):
- Amer3 (APC membrane recruitment 3): (TS15, RNA in situ) PMID:20503382
- Cdh6 (cadherin 6): (TS15, RNA in situ) PMID:16508307
- Celsr3 (cadherin, EGF LAG seven-pass G-type receptor 3): (TS15, RNA in situ) PMID:11677057
- Crabp1 (cellular retinoic acid binding protein I): (TS15, RNA in situ) PMID:11532923
- Daam1 (dishevelled associated activator of morphogenesis 1): (TS15, RNA in situ) PMID:15533824
- Dab2 (disabled 2, mitogen-responsive phosphoprotein): (TS15, RNA in situ) PMID:15769480
- Dbh (dopamine beta hydroxylase): (TS15, RNA in situ) PMID:9539123
- Dll3 (delta like canonical Notch ligand 3): (TS15, RNA in situ) PMID:9272948
- Ednra (endothelin receptor type A): (TS15, RNA in situ) PMID:9449664
- Ednrb (endothelin receptor type B): (TS15, knock-in reporter) PMID:12812796
- Epha2 (Eph receptor A2): (TS15, immunohistochemistry) PMID:8183555
- Epha5 (Eph receptor A5): (TS15, RNA in situ) PMID:9221918
- Etv5 (ets variant 5): (TS15, RNA in situ) PMID:16806848
- Eya1 (EYA transcriptional coactivator and phosphatase 1): (TS15, RNA in situ) PMID:9006082
- Eya2 (EYA transcriptional coactivator and phosphatase 2): (TS15, RNA in situ) PMID:9006082; (TS15, knock-in reporter) PMID:33715274
- Fgf10 (fibroblast growth factor 10): (TS15, RNA in situ) PMID:16806848
- Fgf3 (fibroblast growth factor 3): (TS15, RNA in situ) PMID:8631508; (TS15, RNA in situ) PMID:10471511; 1 more
- Fscn1 (fascin actin-bundling protein 1): (TS15, RNA in situ) PMID:15465486
- Gadd45a (growth arrest and DNA-damage-inducible 45 alpha): (TS15, RNA in situ) PMID:21843656
- Gadd45g (growth arrest and DNA-damage-inducible 45 gamma): (TS15, RNA in situ) PMID:21843656
- Gap43 (growth associated protein 43): (TS15, immunohistochemistry) PMID:12106019; (TS15, RNA in situ) PMID:12106019
- Hes6 (hairy and enhancer of split 6): (TS15, RNA in situ) PMID:10851137
- Hoxa2 (homeobox A2): (TS15, RNA in situ) PMID:7956823; (TS15, RNA in situ) PMID:8102800
- Hoxb1 (homeobox B1): (TS15, RNA in situ) PMID:2571936; (TS15, RNA in situ) PMID:7956823; 2 more
- Hoxb2 (homeobox B2): (TS15, RNA in situ) PMID:7903601; (TS15, RNA in situ) PMID:8102800; 1 more
- Isl1 (ISL1 transcription factor, LIM/homeodomain): (TS15, immunohistochemistry) PMID:21674689; (TS15, immunohistochemistry) PMID:24709358; 1 more
- Kirrel3 (kirre like nephrin family adhesion molecule 3): (TS15, RNA in situ) PMID:18022324
- Lingo1 (leucine rich repeat and Ig domain containing 1): (TS15, RNA in situ) PMID:18297755
- Mcc (mutated in colorectal cancers): (TS15, knock-in reporter) PMID:22016184
- Mir103-1 (microRNA 103-1): (TS15, RNA in situ) PMID:20558326
- Mir103-2 (microRNA 103-2): (TS15, RNA in situ) PMID:20558326
- Mir130a (microRNA 130a): (TS15, RNA in situ) PMID:20558326
- Mir130b (microRNA 130b): (TS15, RNA in situ) PMID:20558326
- Myo7a (myosin VIIA): (TS15, immunohistochemistry) PMID:31918020
- Myt1 (myelin transcription factor 1): (TS15, RNA in situ) PMID:24214099
- Nefm (neurofilament, medium polypeptide): (TS15, immunohistochemistry) PMID:10654602; (TS15, immunohistochemistry) PMID:9539123; 3 more
- Neurod1 (neurogenic differentiation 1): (TS15, RNA in situ) PMID:15652707; (TS15, RNA in situ) PMID:22513373; 2 more
- Neurod4 (neurogenic differentiation 4): (TS15, RNA in situ) PMID:9539123
- Neurog1 (neurogenin 1): (TS15, RNA in situ) PMID:9539123
- Neurog2 (neurogenin 2): (TS15, RNA in situ) PMID:16452098; (TS15, RNA in situ) PMID:16508307
- Nhlh1 (nescient helix loop helix 1): (TS15, knock-in reporter) PMID:17004922; (TS15, RNA in situ) PMID:10079519; 1 more
- Nhlh2 (nescient helix loop helix 2): (TS15, knock-in reporter) PMID:17004922
- Notch1 (notch 1): (TS15, RNA in situ) PMID:8645602
- Nsun2 (NOL1/NOP2/Sun domain family member 2): (TS15, RNA in situ) PMID:23816522
- Nsun3 (NOL1/NOP2/Sun domain family member 3): (TS15, RNA in situ) PMID:23816522
- Nsun4 (NOL1/NOP2/Sun domain family, member 4): (TS15, RNA in situ) PMID:23816522
- Nsun5 (NOL1/NOP2/Sun domain family, member 5): (TS15, RNA in situ) PMID:23816522
- Ntn3 (netrin 3): (TS15, RNA in situ) PMID:10366627
- P2rx3 (purinergic receptor P2X, ligand-gated ion channel, 3): (TS15, immunohistochemistry) PMID:12351197
- Panx1 (pannexin 1): (TS15, RNA in situ) PMID:26453396
- Phox2a (paired-like homeobox 2a): (TS15, immunohistochemistry) PMID:9539123
- Phox2b (paired-like homeobox 2b): (TS15, RNA in situ) PMID:16508307; (TS15, immunohistochemistry) PMID:9539123; 1 more
- Pou4f1 (POU domain, class 4, transcription factor 1): (TS15, immunohistochemistry) PMID:24709358; (TS15, immunohistochemistry) PMID:8645597
- Pou4f2 (POU domain, class 4, transcription factor 2): (TS15, immunohistochemistry) PMID:24709358
- Prox2 (prospero homeobox 2): (TS15, RNA in situ) PMID:16470382
- Reln (reelin): (TS15, RNA in situ) PMID:9337136
- Ret (ret proto-oncogene): (TS15, RNA in situ) PMID:9539123; (TS15, RNA in situ) PMID:8306871
- Ric8a (RIC8 guanine nucleotide exchange factor A): (TS15, knock-in reporter) PMID:12971991
- Six1 (sine oculis-related homeobox 1): (TS15, RNA in situ) PMID:10471511
- Six4 (sine oculis-related homeobox 4): (TS15, immunohistochemistry) PMID:9551859
- Sox10 (SRY (sex determining region Y)-box 10): (TS15, immunohistochemistry) PMID:21674689; (TS15, RNA in situ) PMID:15162501; 3 more
- St18 (suppression of tumorigenicity 18): (TS15, RNA in situ) PMID:24214099
- Stmn2 (stathmin-like 2): (TS15, RNA in situ) PMID:9539123
- Tfap2a (transcription factor AP-2, alpha): (TS15, RNA in situ) PMID:1989904
- Trp53inp2 (transformation related protein 53 inducible nuclear protein 2): (TS15, RNA in situ) PMID:17238154
- Tubb3 (tubulin, beta 3 class III): (TS15, immunohistochemistry) PMID:31918020; (TS15, immunohistochemistry) PMID:8906497; 4 more
- Zeb1 (zinc finger E-box binding homeobox 1): (TS15, knock-in reporter) PMID:16598713

Structure: facio-acoustic preganglion complex
Identifier: EMAPA:16660
Parent terms: is a cranial preganglion
